# Boceprevir

Organism: Homo sapiens
Source: Enrichr library MAGMA Drugs and Diseases
Set type: genes mapped to variants associated with a trait
Resource: https://github.com/nybell/drugsets/tree/main/DATA/GENESETS

Genes (13):
- CMA1 (chymase 1)
- CTSK (cathepsin K)
- SLC28A2 (solute carrier family 28 member 2)
- IFNL3 (interferon lambda 3)
- IFNL4 (interferon lambda 4 (gene/pseudogene))
- CTSS (cathepsin S)
- CTSA (cathepsin A)
- ABCB1 (ATP binding cassette subfamily B member 1)
- CTSF (cathepsin F)
- VDR (vitamin D receptor)
- CTSL (cathepsin L)
- CYP3A4 (cytochrome P450 family 3 subfamily A member 4)
- CYP3A5 (cytochrome P450 family 3 subfamily A member 5)
